Organism: Homo sapiens
Source: Probes & Drugs

Targets (5):
- GSK3B (glycogen synthase kinase 3 beta): inhibitor, antagonist; covalent; biochemical pActivity 7.3; drug target
- REP: biochemical pActivity 5.81
- HDAC6 (histone deacetylase 6): biochemical pActivity 6.0
- SRTA: biochemical pActivity 5.72
- GSK3A (glycogen synthase kinase 3 alpha): inhibitor

Compound: Tideglusib
